Relations of Homo sapiens PIM1 in MSigDB transcription factor motif sets, through Pathway Commons

PIM1 has its expression controlled by BACH1; BACH2; CEBPB; E2F1; E2F4; ESRRA; FOXO4; FOXQ1; GATA1; HIF1A; HNF1A; HOXA4; HSF1; JUN; LEF1; MAFG; MAZ; NFE2L1; PAX4; PAX5; POU2F1; POU3F1; POU3F2; RB1; RORA.
PIM1 has its expression controlled by SMAD1; SOX5; SP1; SP3; STAT5A [PMID 8665850, 10469654, 11867689, 15498859, 15528381, 19345670 and 3 more]; STAT6; TCF4; TFDP1; TFDP2; TP53; XBP1; ZIC2; ZIC3.